Organism: Drosophila melanogaster
Source: Gene Ontology annotations
Aspect: biological process
Evidence codes: IMP mutant phenotype

Genes annotated directly (1):
- Atf-2 (Activating transcription factor-2): involved in, IMP PMID:17314398

Further genes annotated to more specific terms (3):
- Cds (CDP-diacylglycerol synthase)
- Dd (Dullard)
- Cnep1r2 (CTD nuclear envelope phosphatase 1 regulatory subunit 2)

GO term: regulation of triglyceride biosynthetic process
Any process that modulates the rate, frequency, or extent of triglyceride biosynthesis. Triglyceride biosynthesis is the collection of chemical reactions and pathways resulting in the formation of triglyceride, any triester of glycerol.
Identifier: GO:0010866
Synonyms: regulation of triacylglycerol biosynthetic process
Parent terms: is a regulation of lipid biosynthetic process; is a regulation of triglyceride metabolic process
Regulates: regulates triglyceride biosynthetic process
Child terms with annotated genes: positive regulation of triglyceride biosynthetic process (2); negative regulation of triglyceride biosynthetic process (1)
